GO term: dTDP-4-dehydrorhamnose 3,5-epimerase activity
Species: Arabidopsis thaliana
Database: Gene Ontology annotations
Description: Catalysis of the reaction: dTDP-4-dehydro-6-deoxy-alpha-D-glucose = dTDP-4-dehydro-6-deoxy-L-mannose.
Identifier: GO:0008830
Parent terms: is a racemase and epimerase activity, acting on carbohydrates and derivatives
Aspect: molecular function
Evidence codes: IBA biological aspect of ancestor; IDA direct assay; IEA electronic annotation

Genes annotated directly (1):
- NRS/ER (nucleotide-rhamnose synthase/epimerase-reductase): enables, IDA PMID:15020741; IEA; IBA
